TG(16:1(9Z)/24:1(15Z)/20:2n6)
Homo sapiens, Harmonizome dataset HMDB Metabolites of Enzymes

Link: http://www.hmdb.ca/metabolites/HMDB48730
Set type: metabolite
Association: protein-metabolite associations by manual literature curation
Measurement: association by literature curation

Genes (34):
- APOA1 (apolipoprotein A1)
- APOA4 (apolipoprotein A4)
- APOA5 (apolipoprotein A5)
- APOB (apolipoprotein B)
- APOC3 (apolipoprotein C3)
- APOE (apolipoprotein E)
- CD36 (CD36 molecule (CD36 blood group))
- CEL (carboxyl ester lipase)
- CES1 (carboxylesterase 1)
- CETP (cholesteryl ester transfer protein)
- CPT1A (carnitine palmitoyltransferase 1A)
- CPT1B (carnitine palmitoyltransferase 1B)
- CPT2 (carnitine palmitoyltransferase 2)
- DGAT1 (diacylglycerol O-acyltransferase 1)
- DGAT2 (diacylglycerol O-acyltransferase 2)
- LIPA (lipase A, lysosomal acid type)
- LIPC (lipase C, hepatic type)
- LIPE (lipase E, hormone sensitive type)
- LIPF (lipase F, gastric type)
- LIPG (lipase G, endothelial type)
- LPL (lipoprotein lipase)
- MGLL (monoglyceride lipase)
- MOGAT1 (monoacylglycerol O-acyltransferase 1)
- MOGAT2 (monoacylglycerol O-acyltransferase 2)
- MOGAT3 (monoacylglycerol O-acyltransferase 3)
- MTTP (microsomal triglyceride transfer protein)
- P4HB (prolyl 4-hydroxylase subunit beta)
- PLB1 (phospholipase B1)
- PNLIP (pancreatic lipase)
- PNLIPRP1 (pancreatic lipase related protein 1)
- PNLIPRP2 (pancreatic lipase related protein 2 (gene/pseudogene))
- PNPLA3 (patatin like domain 3, 1-acylglycerol-3-phosphate O-acyltransferase)
- PNPLA4 (patatin like domain 4, phospholipase and triacylglycerol lipase)
- SLC27A1 (solute carrier family 27 member 1)
